Organism: Homo sapiens
Source: Harmonizome dataset GO Biological Process Annotations 2015
Set type: biological process

Genes (13):
- RPS28 (ribosomal protein S28)
- RPS15 (ribosomal protein S15)
- UTP11 (UTP11 small subunit processome component)
- RPS24 (ribosomal protein S24)
- RPS19 (ribosomal protein S19)
- RPS21 (ribosomal protein S21)
- RPS7 (ribosomal protein S7)
- RRP36 (ribosomal RNA processing 36)
- RPS6 (ribosomal protein S6)
- EMG1 (EMG1 N1-specific pseudouridine methyltransferase)
- NOP14 (NOP14 nucleolar protein)
- RPS16 (ribosomal protein S16)
- RPS17 (ribosomal protein S17)

Gene list: ribosomal small subunit biogenesis
A cellular process that results in the biosynthesis of constituent macromolecules, assembly, and arrangement of constituent parts of a small ribosomal subunit; includes transport to the sites of protein synthesis. (Gene Ontology, GO_0042274)
Link: http://amigo.geneontology.org/amigo/term/GO:0042274
